# serotonin

Organism: Homo sapiens
Source: Harmonizome dataset GeneRIF Biological Term Annotations
Set type: biological term
Association: gene-biological term associations from literature-supported statements describing functions of genes
Measurement: association by literature curation

A primary amino compound that is the 5-hydroxy derivative of tryptamine. (Chemical Entities of Biological Interest Ontology, CHEBI_28790)

Genes (110):
ABCB1, ACE, ADCYAP1R1, ADORA2B, ADRB1, AGER, AHI1, ANKK1, BCHE, BDNF, BMP7, CALM1, CAV1, CC2D1A, CCL11, CHGA, CHRNA4, COMT, CRH, CRHR1, CYP2A6, CYP2D6, DRD2, DRD4, DTNBP1,
EDN1, EGF, ESR1, F3, FEV, FOXO3, GABRA6, GALM, GCH1, GLRA1, GNB3, GPM6B, GSK3B, HDAC1, HDAC3, HLA-DRB1, HSP90AA1, HSPA1A, HTOR, HTR1A, HTR1B, HTR1D, HTR2A, HTR2B, HTR2C,
HTR3A, HTR3B, HTR3C, HTR4, HTR5A, HTR6, HTR7, IL6, INPP1, INS, ITGAM, ITGAX, ITGB2, ITGB3, LEPR, LRP5, MAOA, MAOB, MAPK1, MAPK14, MAPK3, MIR15A, MIR16-1, MPO, NOS3,
NR4A1, OPRM1, OXT, P2RX7, POMC, PPARG, PRKCD, PTAFR, PTHLH, PYY, RAPGEF3, RHO, ROCK1, SEC24C, SEC24D, SELP, SERPINE1, SIGLEC7, SIGLEC9, SLC18A1, SLC22A1, SLC29A4, SLC6A14, SLC6A2, SLC6A3,
SLC6A4, SORL1, SRC, SYP, THBS1, TP53, TPH1, TPH2, VEGFA, YWHAQ
